Organism: Mus musculus
Source: Mouse Genome Informatics, Mammalian Phenotype annotations of single-gene genotypes

Genes whose perturbation gives this phenotype (4):
- Myh3 (myosin, heavy polypeptide 3, skeletal muscle, embryonic): Myh3<tm1.2Sajm>/Myh3<tm1.2Sajm> PMID:32094117
- Foxk1 (forkhead box K1): Foxk1<tm1Djg>/Foxk1<tm1Djg> PMID:12446708
- Gab1 (growth factor receptor bound protein 2-associated protein 1): Gab1<tm5Wbm>/Gab1<tm5Wbm> PMID:17881575
- Kdm6a (lysine (K)-specific demethylase 6A): Kdm6a<tm2.1Kaig>/Y PMID:26999603; Kdm6a<tm2.1Kaig>/Kdm6a<tm2.1Kaig> PMID:26999603

Phenotype: abnormal muscle precursor cell morphology
any structural anomaly of cells that will develop into muscle cells
Identifier: MP:0012185
Synonyms: abnormal muscle progenitor cell morphology
Parent terms: is a abnormal myogenesis
